exog
Homo sapiens, Harmonizome dataset GeneRIF Biological Term Annotations

endo/exonuclease (5'-3'), endonuclease G-like. This gene encodes an endo/exonuclease with 5'-3' exonuclease activity. The encoded enzyme catalyzes the hydrolysis of ester linkages at the 5' end of a nucleic acid chain. This enzyme is localized to the mitochondria and may play a role in programmed cell death. Alternatively spliced transcript variants have been described. A pseudogene exists on chromosome 18. [provided by RefSeq, Feb 2009] (NCBI Entrez Gene Database, 9941)

Set type: biological term
Association: gene-biological term associations from literature-supported statements describing functions of genes
Measurement: association by literature curation

Genes (2):
- ENDOG (endonuclease G)
- EXOG (exo/endonuclease G)
